Organism: Homo sapiens
Source: Harmonizome dataset MW Enzyme Metabolite Associations
Set type: metabolite
Association: protein-metabolite associations from low-throughput or high-throughput metabolomics studies
Measurement: association by data aggregation

Genes (16):
AASDHPPT, CHST11, CHST12, CHST13, CHST14, CHST15, CHST3, CHST7, GAL3ST1, SULT1A1, SULT1A2, SULT1A3, SULT1A4, SULT1E1, SULT2A1, SULT2B1

Gene set: Adenosine 3',5'-bisphosphate
Link: https://www.kegg.jp/entry/C00054
